PD227883
Homo sapiens, Probes & Drugs

Targets (4):
- CYP1A2 (cytochrome P450 family 1 subfamily A member 2): biochemical pActivity 4.5
- FFP: biochemical pActivity 4.3
- CYP3A4 (cytochrome P450 family 3 subfamily A member 4): biochemical pActivity 4.55
- PKM (pyruvate kinase M1/2): biochemical pActivity 5.65
